GO term: magnesium:sodium antiporter activity
Species: Mus musculus
Database: Gene Ontology annotations
Description: Catalysis of the reaction: Na+(in) + Mg2+(out) = Na+(out) + Mg2+(in).
Identifier: GO:0061768
Parent terms: is a sodium ion transmembrane transporter activity; is a magnesium ion transmembrane transporter activity; is a metal cation:monoatomic cation antiporter activity
Aspect: molecular function
Evidence codes: IEA electronic annotation; ISO sequence orthology; ISS sequence or structural similarity

Genes annotated directly (2):
- Slc41a1 (solute carrier family 41, member 1): enables, ISS; IEA; ISO
- Slc41a3 (solute carrier family 41, member 3): enables, ISS; ISO
